# abnormal double-strand break repair during vegetative growth

Organism: Schizosaccharomyces pombe
Source: PomBase single-locus phenotype annotations

A cellular process phenotype observed in the vegetative growth phase of the life cycle in which double-strand break repair is abnormal.

Genes whose perturbation gives this phenotype (6):
- rad16 (DNA repair endonuclease XPF): rad16delta (deletion, cell growth assay) PMID:25203555
- rad21 (mitotic cohesin complex non-SMC subunit Rad21): rad21-45 (amino_acid_mutation, Not assayed or wild type, gel electrophoresis) PMID:1480481
- smc6 (Smc5-6 complex SMC P-loop ATPase subunit Smc6): smc6-X (amino_acid_mutation, Not assayed or wild type, cell growth assay) PMID:19158664; smc6-74 (amino_acid_mutation, Not assayed or wild type, cell growth assay) PMID:19158664
- swi10 (DNA repair endonuclease non-catalytic (ERCC1) subunit Swi10): swi10delta (deletion, cell growth assay) PMID:25203555
- mre11 (Mre11 nuclease): rad32-1 (amino_acid_mutation, Not assayed or wild type, gel electrophoresis) PMID:7885834
- pxd1 (protein Pdx1): pxd1delta (deletion, cell growth assay) PMID:25203555; pxd1delta108-226 (partial_amino_acid_deletion, Not assayed or wild type, cell growth assay) PMID:25203555

Further genes annotated to more specific terms (36):
arp8, rad52, hhp2, pol4, mus81, rad55, eso1, mst1, xlf1, cdc27, htb1, wdr70, ctp1, dsk1, cdc24, nbs1, rqh1, mus7, srs2, shf1, pku70, rad50, lig4, hhp1, dbl1,
cut8, ubp8, rad3, dna2, fbh1, pku80, exo1, mcm6, crb2, rad51, xrc4

Identifier: FYPO:0000777
Synonyms: abnormal DSB repair during vegetative growth
Parent terms: is a abnormal DNA repair during vegetative growth
Child terms with annotated genes: delayed onset of double-strand break repair (2); abnormal double-strand break processing (6); increased double-strand break repair via nonhomologous end joining (8); decreased double-strand break repair during vegetative growth (6); abnormal double-strand break repair via nonhomologous end joining (5); increased error-free double-strand break repair (1); decreased double-strand break repair via homologous recombination (19); altered double-strand break repair junction in presence of persistent double-strand breaks (5); decreased double-strand break repair via nonhomologous end joining (9); abolished double-strand break repair via homologous recombination (1); abolished double-strand break repair (1); abolished double-strand break repair via nonhomologous end joining (3); increased double-strand break repair via single-strand annealing (1)
